# PMC2842081__F1

Organism: Homo sapiens
Source: Harmonizome dataset PFOCR Pathway Figure Associations 2024
Set type: pathway
Association: protein-pathway associations extracted from figures in published literature
Measurement: association by literature curation

Telomeres: protecting chromosomes against genome instability (Pathway Figure Optical Character Recognition, )

Genes (8):
ATM, ATR, BLM, DKC1, POT1, TERT, TPP1, WRN

Study: PMC2842081
Link: https://pfocr.wikipathways.org/figures/PMC2842081__F1.html
